PMC2854285 F1
Homo sapiens, Enrichr library PFOCR Pathways 2023

Study: PMC2854285
Set type: genes read from a pathway figure of a published paper
Resource: https://pfocr.wikipathways.org/

Genes (9):
BAD, DEPTOR, MTOR, PDK1, PTEN, RHEB, RICTOR, TSC1, TSC2
